Gene set: transferase activity, transferring pentosyl groups (GO:0016763)
Species: Danio rerio
Database: FishEnrichr library GO Molecular Function 2018
Set type: genes annotated to a Gene Ontology molecular function

Genes (28):
aprt art4 hprt1 hprt1l large1 large2 LOC108182725 mtap naprt parp16 parp2 parp3 parp6b parp8 pnp4a pnp4b pnp5a pnp5b pnp6 prtfdc1a prtfdc1b qtrt1 si:ch211-145b13 si:ch211-51i16 tnksa
tnksb tymp zgc:174895
